Organism: Homo sapiens
Source: Harmonizome dataset HuGE Navigator Gene-Phenotype Associations
Set type: phenotype
Association: gene-phenotype associations by automated GWAS curation
Measurement: genetic association by text-mining

Genes (9):
FLG HLA-DQB1 HLA-DRA HLA-DRB1 HLA-DRB3 HLA-DRB4 HLA-DRB5 IL13 IL18

Gene list: Latex Hypersensitivity
